# SLC25A10

Organism: Homo sapiens
Source: miEAA, miRTarBase mature

microRNAs (4):
- hsa-miR-1-3p
- hsa-miR-193b-3p
- hsa-miR-222-3p
- hsa-miR-4726-3p
